Kinase: smMLCK/MYLK
Species: Homo sapiens
Database: PTMsigDB
Category: kinase substrate sites curated by PhosphoSitePlus

Substrates and sites (3):
- MYL2 (myosin light chain 2): S15
- MYL9 (myosin light chain 9): T19; S20
- MYL12B (myosin light chain 12B): S20; T19
